Organism: Macaca fascicularis
Source: singleCellBase
Tissue: Retina

Markers, PMID 30712875 (8):
GNB1, GNGT1, GT1, NR2E3, NRL, PDC, RHO, SAG

Cell type: Rod, Retina
Papers: Molecular Classification and Comparative Taxonomics of Foveal and Peripheral Cells in Primate Retina
